Gene list: cyp4f8
Organism: Homo sapiens
Source: Harmonizome dataset GeneRIF Biological Term Annotations
Set type: biological term
Association: gene-biological term associations from literature-supported statements describing functions of genes
Measurement: association by literature curation
cytochrome P450, family 4, subfamily F, polypeptide 8. This gene, CYP4F8, encodes a member of the cytochrome P450 superfamily of enzymes. The cytochrome P450 proteins are monooxygenases which catalyze many reactions involved in drug metabolism and synthesis of cholesterol, steroids and other lipids. This protein localizes to the endoplasmic reticulum and functions as a 19-hydroxylase of prostaglandins in seminal vesicles. This gene is part of a cluster of cytochrome P450 genes on chromosome 19. Another member of this family, CYP4F3, is approximately 18 kb away. [provided by RefSeq, Jul 2008] (NCBI Entrez Gene Database, 11283)

Genes (7):
- CYP4F12 (cytochrome P450 family 4 subfamily F member 12)
- CYP4F8 (cytochrome P450 family 4 subfamily F member 8)
- EPHX2 (epoxide hydrolase 2)
- HPGD (15-hydroxyprostaglandin dehydrogenase)
- PLA2G7 (phospholipase A2 group VII)
- PTGES (prostaglandin E synthase)
- PTGS2 (prostaglandin-endoperoxide synthase 2)
